GO term: magnesium ion transport
Species: Macaca mulatta
Database: Gene Ontology annotations
Description: The directed movement of magnesium (Mg) ions into, out of or within a cell, or between cells, by means of some agent such as a transporter or pore.
Identifier: GO:0015693
Parent terms: is a metal ion transport
Child terms with annotated genes: magnesium ion transmembrane transport (17)
Aspect: biological process
Evidence codes: IBA biological aspect of ancestor; IEA electronic annotation

Genes annotated directly (6):
- CNNM4 (cyclin and CBS domain divalent metal cation transport mediator 4): involved in, IBA
- NIPA1 (NIPA magnesium transporter 1): involved in, IBA; IEA
- NIPAL1 (NIPA like domain containing 1): involved in, IBA; IEA
- SLC41A1 (solute carrier family 41 member 1): involved in, IEA
- SLC41A2 (solute carrier family 41 member 2): involved in, IEA
- TRPM7 (transient receptor potential cation channel subfamily M member 7): involved in, IEA

Genes annotated directly: involved in, IEA; IBA (4):
NIPAL2, NIPAL3, NIPA2, NIPAL4

Further genes annotated to more specific terms (7):
TRPM6, SLC41A3, MRS2, TUSC3, CNNM2, MAGT1, TMEM94
